3-hydroxy-3-methylglutaryl-CoA lyase deficiency
Rattus norvegicus, Alliance of Genome Resources disease annotations

An amino acid metabolic disorder characterized by metabolic acidosis without ketonuria, hypoglycemia, and a characteristic pattern of elevated urinary organic acid metabolites, including 3-hydroxy-3-methylglutaric, 3-methylglutaric, and 3-hydroxyisovaleric acids that has material basis in homozygous or compound heterozygous mutation in the HMGCL gene on chromosome 1p36.11.

Identifier: DOID:0070541
Synonyms: 3-hydroxy 3-methyl glutaric aciduria; 3-hydroxy-3-methylglutaric aciduria; 3-hydroxy-3-methylglutaryl-coenzyme A lyase deficiency; 3-hydroxyl 3-methyl glutaric aciduria; deficiency of hydroxymethylglutaryl-CoA lyase; HMGCLD
Parent terms: is a autosomal recessive disease; is a amino acid metabolic disorder
Evidence codes: IEA electronic annotation

Associated genes (2):
- Hmgcll1 (3-hydroxy-3-methylglutaryl-CoA lyase like 1): implicated via orthology, IEA based on Y71G12B.10 (Cel)
- Hmgcl (3-hydroxy-3-methylglutaryl-CoA lyase): implicated via orthology, IEA based on HMGCL (Hsa), Y71G12B.10 (Cel)
